Organism: Homo sapiens
Source: Enrichr library BioPlex 2017
Set type: proteins that physically interact with the named protein or belong to its complex
Resource: http://bioplex.hms.harvard.edu/

Genes (11):
MBP, SIRAL1, TUBA4A, CDCA3, TUBA1A, CTDSP2, DSTYK, ATP12A, TUBB1, TIMM10, CTDSPL

Gene set: CTDSP1
